Desipramine Metabolism Pathway
Mus musculus, PathWhiz, Enrichment Map gene sets

Identifier: PW000602
Note: members projected from human orthologs

Genes (3):
- Cyp2d22 (cytochrome P450, family 2, subfamily d, polypeptide 22)
- Slc6a4 (solute carrier family 6 (neurotransmitter transporter, serotonin), member 4)
- Slc6a2 (solute carrier family 6 (neurotransmitter transporter, noradrenalin), member 2)
